Gene list: neurofilament cytoskeleton
Species: Homo sapiens
Database: Harmonizome dataset COMPARTMENTS Text-mining Protein Localization Evidence Scores
Description: Intermediate filament cytoskeletal structure that is made up of neurofilaments. Neurofilaments are specialized intermediate filaments found in neurons. (Gene Ontology, GO_0060053)
Set type: cellular component
Association: protein-cellular component associations from automated text-mining of biomedical literature
Measurement: association by text-mining

Genes (312):
NEFH NEFM ENO2 SYP NEFL GFAP MBP NES MAP2 INA NGF TH CALCA TAC1 B3GAT1 CALB1 GAN RBFOX3 CDK5 GAP43 CALB2 CHGA PVALB MAPT CHAT
DES ACHE SRRM1 MAP1B NGFR NPY MAP4 BDNF DNM2 SST NCAM1 NTF3 GDNF FGF2 THY1 NPS VIP CD34 S100B SOD2 TRPV1 MAG SYN1 MOG ASCL1
KRT20 CNTF MPZ TUBA1A ISL1 CD99 DBH APP PMP22 ALPG ALPL ALPP CRYAB EDA GAL HSPB1 CD68 TUB OLIG2 POU4F1 PAX6 MB NEUROD1 GAD2 SAG
POMC PHF1 FN1 NRCAM DCX PTPA CNP F8 AIF1 RTN4 CAST STMN2 GRP MTMR2 NDUFB11 KRT7 PDYN PROS1 SNCG ARHGEF28 ATF3 NEU2 PTPRC CALM3 CALM2
TRIM2 CALM1 PNMT DSP GALC ACTB ELAVL3 TP53 DDC CSN1S1 EWSR1 NF2 SYNM PNPLA6 SLC18A3 ACTG1 CASP3 NTF4 FUT4 OPN4 UBC NF1 FOS RHO CAPN2
HBA1 PRX GMFB HBA2 RPS27A YWHAQ RCVRN UBB CST3 IGF1 JUN GLUL BCS1L AFP SLC1A2 ALB KIF5A CAPN1 CEND1 MARCHF7 P2RX3 SCN10A RGMA VIM MLANA
SOX10 SHH MNX1 KRT8 INS SPRED1 POU4F2 AQP4 MYOG CAMK2A MRAP NRN1 RTN4R HCN4 GJB1 APOE HCN1 PHOX2A NEUROG1 COX5A GLB1 PPY OGT SDF4 SLC25A12
CLDN1 DLX2 KRT18 EGR2 CLDN7 PCNA DCTN1 ASMT DNTT TNC CNTN2 TARDBP GJB6 DCAF8 HSPA4 GRIN2D SOX2 GRIA1 NTS GAD1 TSPO TRGJP2 ABHD17A ABHD17AP1 P2RX2
GSK3A GSK3B CCK KIF1B SMN2 BHLHE23 KERA SCN8A GAST HSPA12A NEUROG2 DST MAPK8 PROM1 LYZ TPH1 GJA1 FGF1 GCG S100P PSEN1 NPY1R CXCL13 CDK4 MC1R
NECAB1 PRNP GLG1 SBF2 CD44 SLC17A6 SLC6A4 TAP1 RET EFNA4 SLC16A12 SLC1A3 FUS MMD MYOD1 TTR NRBP2 PPP2R2C GRIN2A NCAN NOTCH1 OPN1SW SCN3A NAV2 AGAP2
NMNAT1 AANAT GDAP1 DPYSL3 NOG EGFR CA4 CHI3L1 PAX3 PLP1 TACR1 IL6 ITGAD ACP3 CDC37L1 CDK5R1 SALL3 CRX GRIA3 HSPB8 TRPM8 SMN1 GNS TSC2 PDGFRA
PAX7 FTL FTH1 PRKAR1B PNOC FGFR4 HCN3 MUCL1 NSMCE3 CA2 P2RX1 NANOG OTX1 MKI67 BTG4 CAMK2G SNCAIP H1-0 MAGEH1 SETX WNT1 RLBP1 CADM3 NT5C1A DCTN5
ASIC3 SNPH TEF DBN1 PTPRS NTRK1 DPYSL2 TNF AKT1 TPPP3 YWHAB MMP9
